Organism: Rattus norvegicus
Source: SMPDB, Enrichment Map gene sets
Note: members projected from human orthologs

Genes (6):
Mdh1, Slc25a11, Pdhb, Mpc1, Pc, Acly

Pathway: Transfer of Acetyl Groups into Mitochondria
Identifier: SMP0000466
